Sox6 (SRY (sex determining region Y)-box 6)
Mus musculus, TFLink, small- and large-scale evidence

Targets (184):
Ubl5, Laptm4a, H4c1, Foxp1, Ablim1, Top3a, Asb15, Met, Tnrc18, Ndufaf3, Lmo7, Cln8, Trappc3, Cacnb2, Snapc3, Otub2, Fbxl19, Ccdc93, Ehbp1, Smim22, Hjv, Lpcat3, Angpt1, Kcnk2, Adam19,
Cd109, Iqcg, Tlk2, Dap, Prss33, Atosb, Enah, Arhgap18, Gm10719, Fdps, Stk10, Igfbp2, Pkig, Musk, Tspan9, Ptprf, Sash1, Wls, Aloxe3, Sorbs2, Sdccag8, Nudcd3, Trp53, Myh8, Acox3,
Foxk2, Actc1, Cnot6l, Inava, Hes6, Pold2, Cytip, Acta2, Six2, R3hdm1, Dhx32, Tedc2, Chn2, Trim54, Mief2, Hipk2, Akr1b10, Strit1, Naglu, Dapk3, BC034090, Art1, Aknad1, Apbb1, Plec,
Manba, Lysmd4, Cables2, Myh7, Clasp1, Glis3, Safb, Rnf122, Fgd4, Hnrnpl, Ccnd1, Fbxw7, Rassf7, Pin4, Tmem120b, Tcf4, Wdr77, Pde12, Prtn3, Myo10, Tob1, Pitpna, Chchd3, Tecrl, Fmo1,
Myl4, Chrng, Ift81, Mtf2, Gm14137, Nuak1, Shb, Tnni1, Svil, Lrrc30, Sema6a, Myh1, Ppp2r3a, Neurl2, Ptma, Zfp292, Mfhas1, Tspyl1, Tnnt2, Hdac9, Gm9961, Ablim2, Ltbp1, Sox5, Synpo2,
Fbxl12, Pim2, Flii, Abcg2, Jph1, Arl5a, Hspb2, Magi1, Tmem9, Erln, Irak2, Scrib, Cmah, Chrna1, Caprin1, St3gal2, Cep170, Akt1, Etv6, Dll1, Sumo3, St7, Mybpc1, Gm43738, Pla2g6,
Pttg1ip, Plcg1, Pthlh, Ston2, Iffo1, Mast2, Pbxip1, C1qtnf3, Slc1a5, Rrp15, Ky, Limch1, Rab40c, Cep41, Hdac11, Slc12a8, Tbc1d1, Tnnt1, Ctsa, Uap1l1, Zfand5, Stk36, Fgf3, Thop1, Myl12a,
Smcr8, Dzip1, Hoxa9, Myh3, Ndel1, Notch4, Acyp1, Zfp367, Aox3
